Transcription factor: ATF7 (activating transcription factor 7)
Species: Homo sapiens
Database: ChEA3 tissue library, cervix
Content: genes co-expressed with the factor in samples of this tissue

Co-expressed genes (300):
RP11-551L14.8 IGSF5 HLA-J RP11-894J14.5 RPL23AP1 IFNWP19 AC027682.1 AP003419.11 CYP4F35P NRN1L HMGB3P20 ANKRD20A5P SVIL2P RP11-456N14.6 BTNL10P HNRNPCP7 NAA60 HLA-H ZNF137P SMPDL3B KIAA0040 PLP1 RP4-631H13.6 DDN LIAT1
RP13-726E6.2 ENPP7P4 RP11-403F21.4 RP11-1277A3.2 ORAI3 RP3-465N24.5 BRD3OS C1QTNF3-AMACR RP11-50E11.2 SMAD1 AC092835.2 CD177 NT5C1B C1QTNF9B HOXA6 CDRT15 XXBAC-BPG181B23.6 FAM86HP RP11-119D9.4 PPIEL RP11-77K12.5 CCL27 RASA4CP RP11-55J15.2 CDK3
RP13-33H18.1 HSD3B1 RP11-353N4.5 PDZK1P1 IFITM4P PFN1P6 RPTN HSD3BP5 NPPA GPR146 PTPRQ PINK1 LA16C-306E5.2 RP11-1280N14.3 RP11-17M15.2 SIGLEC22P OVCA2 RPL23AP34 FER1L6 CSPG4P11 RP11-69H7.2 PTCHD3P1 RP11-453E17.3 SELENON ANKFN1
SNX18P26 ERLEC1P1 RASA4DP ZP3RP SORD LGALS9C UBE2Q2P16 RP11-346J10.2 STAB2 RP11-10K17.3 RP4-777O23.3 MYO1H RP11-392E22.5 RP5-1173I20.1 MRPS31P4 KRTAP5-2 ANKRD20A9P THBS4 UPP2 ATE1OSP KRT8P46 HOXA7 RPSAP41 ULK4P3 RTL1
RP11-123K3.4 SLC38A3 TM4SF18 DRC11L AC144568.4 TUBA3D LGR5 ENPP7P8 TMEM61 RP11-204M4.2 HLF BP-2171C21.2 ANKRD20A18P RP11-96C23.11 RP11-506K19.1 KRTAP5-11 RP11-343C2.9 GLUD1P2 FAM86FP PFN1P10 SERGEF RP11-1305N21.3 AC213203.1 RP11-141C7.2 AC007875.2
GOLGA8M PFN1P4 SORD2P RP4-614O4.11 AC093724.2 GS1-259H13.13 FAM90A2P RP11-986G18.3 RP11-885B4.2 CTD-2313N18.7 TBC1D14 ZNF705EP AF011889.5 RP11-166N6.3 WEE2 IGHE CA3 ANTXRL PFN1P3 SIGLEC6 RP11-844P9.2 RP11-303G3.6 AC012501.3 ZFP92 CALCB
RNY4P13 RP11-848P1.9 RP11-262H14.11 LINC03124 OR2C3 KRTDAP KCNK4 ADH1C BMP8A CD27 RP11-481L19.2 TSPEAR RP11-382B18.5 IDSP1 INHCAP CTD-2666L21.1 RP11-231C14.6 RP11-157L3.6 TTC36 MIPEPP3 TMC3 LAMP5 LCE3D RP11-23J9.6 C1QTNF9
SPDYE18 CYP4F29P RP11-574E24.3 ENPP7P1 CEACAM20 RP11-848G14.2 PKD1L3 SRD5A2 BMS1P7 ADAM20P1 MYADM RP11-81A22.5 ESRRAP2 RP11-508N22.9 AC090958.5 ACOT6 PDE4DIPP4 DPYS RP11-206L10.8 NBEAP3 RP11-1223D19.2 MUC3A CFAP99 RP11-369J21.13 AC108938.5
GUCY2C ADAD2 PGBD4P3 ARSL CRHBP ADH1A DIRC3 AC010547.9 RP13-210D15.4 PLAC9 PRSS51 CYP4F25P MS4A15 WFIKKN2 ACR RP11-522B15.6 LDC1P PFN1P8 RP11-15B24.3 BMS1P21 CSPG4P5 CDX1 UBE2Q2P6 UGT2B7 ZNF729
TRIM26BP R3HDML ACSM1 NKX6-2 NUPR2 NTF3 HMGN2P15 AC096579.13 MRPL42P4 AP002884.2 TPTE2P1 MUC22 TMEM238L OR2A1 FAM187B2P ACSM5 FAM90A12 RP11-343C2.7 LGALS9B RP11-266K4.1 RFLNA RP11-495P10.10 RP11-113C12.4 H3P4 FAM90A1
AC090954.5 MBL3P GLUD1P6 MYCN DEFB109B MGAM2 PGAM2 GCSHP3 PPP1R2P2 TRBV27 REG3A CADM3 AC016582.2 AC055876.1 SAA2-SAA4 RP11-119J18.1 GLUD2 CFAP47 RAB40AL DEFB109D XKR7 CTD-2285G11.1 FXYD6-FXYD2 TRGV1 RP11-433C9.3
UGT2A3 GPAA1P1 ZNF705A DEFB109A MUCL3 RP11-402G3.3 RP11-65B7.2 TMEM191A PRSS2 IQUB RP11-182J1.14 TEX21P RP11-481L19.3 RSU1P3 SUGT1P1 ANKRD62P1 ACSM5P1 AC023908.1 H3-7 PAH UBE2Q2P11 RP11-690I21.3 AC005779.2 FOXS1 RNF186
